Organism: Homo sapiens
Source: miEAA, miRPathDB Reactome mature

microRNAs (27):
hsa-miR-125b-5p, hsa-miR-126-3p, hsa-miR-1268a, hsa-miR-1268b, hsa-miR-1277-3p, hsa-miR-135a-5p, hsa-miR-139-5p, hsa-miR-140-5p, hsa-miR-143-3p, hsa-miR-145-5p, hsa-miR-152-3p, hsa-miR-200a-3p, hsa-miR-200c-3p, hsa-miR-206, hsa-miR-218-1-3p, hsa-miR-29a-3p, hsa-miR-29b-3p, hsa-miR-30c-5p, hsa-miR-331-3p, hsa-miR-34a-5p, hsa-miR-3654, hsa-miR-3977, hsa-miR-433-3p, hsa-miR-4670-5p, hsa-miR-483-3p,
hsa-miR-585-3p, hsa-miR-7973

microRNA set: Other interleukin signaling
